Organism: Homo sapiens
Source: ChEA3 tissue library, other lower GI
Content: genes co-expressed with the factor in samples of this tissue

Co-expressed genes (300):
PCOLCE, ADRA2C, CD248, MFGE8, TWIST2, EFEMP2, OLFML3, STRA6, ISLR, HOXD11, P4HA2, LY6E, FOXL2, PLPP1, RARG, NXN, NUMBL, SERPINH1, HAND2, HOXA10, NFATC4, CLIP3, TSPAN9, GYPC, TBL1X,
BMP1, MARVELD1, SERPINF1, FKBP10, VASN, CTSF, RAB3IL1, MXRA8, THY1, P3H3, PTH1R, PDE4A, HOXA11, FKBP7, SDK1, EHD2, GPC1, SLC2A8, PTK7, ECM1, CALHM2, EMP3, ZCCHC24, EBF4, FBLN2,
RTL5, OSBPL5, WNT4, LRPAP1, RAB34, GPX8, COPZ2, CPZ, F10, STMN3, SULF2, EPHB6, CDKN2C, RTL8C, KCNIP3, FBLN1, DTX1, TMEM256-PLSCR3, TBX2, EFS, TMEM198B, ADISSP, PLOD1, SSC5D, RAMP1,
NLGN2, AP2A1, EVA1B, SNHG32, FGD1, FXYD5, GPSM1, NAB2, SYNGR1, PHLDB1, SPON2, APOD, MASP1, APEX1, BASP1, KIF26A, RTN2, TLE4, SMARCD3, CORO2B, DPYSL4, IGFBP2, CDIP1, MAGED4B, TCEAL4,
TPST1, EFHD1, RFTN1, TGFB1I1, AHDC1, SLC4A3, TULP3, BCORL1, PDLIM4, ZYX, TSPAN5, PLPPR2, PCDHGC3, TUBG2, PTN, SRRM3, LYNX1, P3H1, BRF2, GPX7, LDB2, GPR161, CDK4, CMTM3, MAGEH1,
TAFA5, SNX21, C1QTNF1, SHISA4, WNT2, KCTD17, NDN, IFFO1, FXYD1, LAMC3, CARD9, PRAF2, POMGNT2, CSDC2, SHMT2, NR2F1, CNRIP1, LINC02572, FBLN7, SIX5, DLGAP4, RBP1, MRC2, CHPF2, MAP7D3,
C1QTNF6, MAGED1, PEMT, PPP1R14A, FSCN1, TMEM59L, CRTAP, DBN1, PIANP, COX7A1, CACNB3, TCF7L2, LDOC1, STIM1, MEIS3, GNL1, RP11-231P20.6, OAF, FZD2, ST6GALNAC4, GSTM5, EVA1C, NRSN2, TMEM109, FHL3,
IFI27L2, NACAD, DCTD, ANKRD13B, FOXRED2, PKIG, APBB1, PDGFRB, GLIPR2, HHIPL1, SELENOM, DAXX, SLC44A2, CHST7, WNT5B, MXD4, PLCD1, NEFM, ADCY3, CD99, AC027612.6, CPT1C, C11orf68, RASA3, FKBP11,
EBF1, NR2F2, CHST14, PDLIM2, RARRES2, SEC61B, FAH, NRM, METAP1D, AEBP1, RASL11B, TEAD2, ELK1, SLC45A1, TSPAN4, EFNB3, LITAF, CCDC28B, HSPB6, LRRC8A, MFAP2, TCEA2, CNTNAP1, CD276, PCBP4,
PAGE4, HOXD9, TSKU, APCDD1, PLPP3, MYC, ZNF618, CAVIN3, NT5C3B, TMEM158, TMEM204, TRIP6, HPSE2, REXO2, BTBD19, CNPY4, PHETA2, GAA, TSHZ1, NRXN2, FBXO17, CRABP2, ZNF581, PTMS, SYDE1,
WDR46, DDAH2, DLG4, PALM, SNAPC2, TXN, SLC24A3, SAMD11, CDC42EP2, EIF3H, TOP1MT, IFITM1, ULK1, MANBAL, CLEC11A, MAMLD1, NAT14, IGFBP4, KLHL22, MXRA7, MAMSTR, PLAC9, CENPO, TMEM119, NT5DC2,
ZNF362, TCEAL1, GAMT, PLXND1, HOXA6, GNB3, C1R, FAM53B, CYP11A1, ITGB1BP1, KCNAB3, UBQLN4, TCF7L1, CUEDC2, CHST2, PCED1A, CPXM1, PLEKHA4, B4GAT1, GAL3ST4, FABP5, SNAP47, C6orf89, S1PR3, B4GALT2

Transcription factor: OSR2 (odd-skipped related transciption factor 2)
